Disease: Exudative age-related macular degeneration
Species: Homo sapiens
Database: DisGeNET, all sources
UMLS: C0271084
Class: Disease or Syndrome

Score 0.1 to 0.3 (50):
CFH HTRA1 ARMS2 APOE CFB SKIC2 ABCA1 C3 CETP COL8A1 CFI AMD1 AMD1P2 C2 C9 CNN2 COL4A3 CYP21A2 FUT6 LIPC PBX2 PLXNA2 RAD51B RDH5 SRPK2
TNR VEGFA SYN3 ALDH1A2 WHR1 LHFPL6 EXOC5 SLC16A8 TMEM97 PILRA NPLOC4 FGD6 ARHGAP21 MARK4 TRPM3 ACAD10 SLC44A4 CFHR5 EXOC3L2 B3GLCT LINC03040 KCNT2 MFF-DT ADAMTS9-AS2 C2-AS1

Score below 0.1, mostly text-mined (108):
- SERPINF1 (serpin family F member 1)
- PGF (placental growth factor)
- ANGPT2 (angiopoietin 2)
- CXCL8 (C-X-C motif chemokine ligand 8)
- KDR (kinase insert domain receptor)
- CRP (C-reactive protein)
- VPS51 (VPS51 subunit of GARP complex)
- IGF1 (insulin like growth factor 1)
- MYP2 (myopia 2 (high grade, autosomal dominant))
- HPGDS (hematopoietic prostaglandin D synthase)
- PNPLA2 (patatin like domain 2, triacylglycerol lipase)
- SERPING1 (serpin family G member 1)
- CD36 (CD36 molecule (CD36 blood group))
- CST3 (cystatin C)
- CX3CR1 (C-X3-C motif chemokine receptor 1)
- ELN (elastin)
- EPO (erythropoietin)
- FLT1 (fms related receptor tyrosine kinase 1)
- GSTP1 (glutathione S-transferase pi 1)
- IL6 (interleukin 6)
- MTHFR (methylenetetrahydrofolate reductase)
- CCL2 (C-C motif chemokine ligand 2)
- TEK (TEK receptor tyrosine kinase)
- TNF (tumor necrosis factor)
- PLEKHA1 (pleckstrin homology domain containing A1)
- CIAO3 (cytosolic iron-sulfur assembly component 3)
- C20orf181 (chromosome 20 putative open reading frame 181)
- NAT2 (N-acetyltransferase 2)
- ABCA4 (ATP binding cassette subfamily A member 4)
- ANXA2 (annexin A2)
- ARSF (arylsulfatase F)
- BMP6 (bone morphogenetic protein 6)
- CALCR (calcitonin receptor)
- CALR (calreticulin)
- CHI3L1 (chitinase 3 like 1)
- COL1A2 (collagen type I alpha 2 chain)
- CRYAB (crystallin alpha B)
- CSF1R (colony stimulating factor 1 receptor)
- CTNNB1 (catenin beta 1)
- ACE (angiotensin I converting enzyme)
- EGF (epidermal growth factor)
- FPR1 (formyl peptide receptor 1)
- FSHR (follicle stimulating hormone receptor)
- GPX3 (glutathione peroxidase 3)
- GSTM1 (glutathione S-transferase mu 1)
- GSTM2 (glutathione S-transferase mu 2)
- GSTT1 (glutathione S-transferase theta 1)
- GSTZ1 (glutathione S-transferase zeta 1)
- IFNG (interferon gamma)
- IL1B (interleukin 1 beta)
- ITGAM (integrin subunit alpha M)
- SMAD4 (SMAD family member 4)
- MCAM (melanoma cell adhesion molecule)
- NR3C2 (nuclear receptor subfamily 3 group C member 2)
- MMP1 (matrix metallopeptidase 1)
- MMP7 (matrix metallopeptidase 7)
- MMP9 (matrix metallopeptidase 9)
- NCAM1 (neural cell adhesion molecule 1)
- NOS3 (nitric oxide synthase 3)
- PAEP (progestagen associated endometrial protein)
- PLEK (pleckstrin)
- PON1 (paraoxonase 1)
- PPARA (peroxisome proliferator activated receptor alpha)
- PPARG (peroxisome proliferator activated receptor gamma)
- PSMD4 (proteasome 26S subunit ubiquitin receptor, non-ATPase 4)
- PTN (pleiotrophin)
- RAC1 (Rac family small GTPase 1)
- RORA (RAR related orphan receptor A)
- SRSF1 (serine and arginine rich splicing factor 1)
- SLC6A8 (solute carrier family 6 member 8)
- SOD2 (superoxide dismutase 2)
- ELOVL4 (ELOVL fatty acid elongase 4)
- AURKA (aurora kinase A)
- TGFB1 (transforming growth factor beta 1)
- TGFB2 (transforming growth factor beta 2)
- THY1 (Thy-1 cell surface antigen)
- TIMP3 (TIMP metallopeptidase inhibitor 3)
- TLR3 (toll like receptor 3)
- TRC-GCA24-1 (tRNA-Cys (GCA) 24-1)
- VEGFB (vascular endothelial growth factor B)
- VLDLR (very low density lipoprotein receptor)
- VWF (von Willebrand factor)
- ZFP36 (ZFP36 zinc finger CCCH-type)
- NELFE (negative elongation factor complex member E)
- FZD4 (frizzled class receptor 4)
- NRP1 (neuropilin 1)
- ABCG1 (ATP binding cassette subfamily G member 1)
- ARIH2 (ariadne RBR E3 ubiquitin protein ligase 2)
- TOMM40 (translocase of outer mitochondrial membrane 40)
- SLCO1B1 (solute carrier organic anion transporter family member 1B1)
- MASP2 (MBL associated serine protease 2)
- CD93 (CD93 molecule)
- DKK1 (dickkopf Wnt signaling pathway inhibitor 1)
- FGF21 (fibroblast growth factor 21)
- GREM1 (gremlin 1, DAN family BMP antagonist)
- ANGPTL4 (angiopoietin like 4)
- DDIT4 (DNA damage inducible transcript 4)
- EGLN1 (egl-9 family hypoxia inducible factor 1)
- C10orf88 (chromosome 10 open reading frame 88)
- PLA2G12A (phospholipase A2 group XIIA)
- UNC93B1 (unc-93B1 regulator of TLR signaling)
- IGFN1 (immunoglobulin like and fibronectin type III domain containing 1)
- SLCO6A1 (solute carrier organic anion transporter family member 6A1)
- GSTK1 (glutathione S-transferase kappa 1)
- GDF6 (growth differentiation factor 6)
- MIR126 (microRNA 126)
- MIR181A2 (microRNA 181a-2)
- CCR2 (C-C motif chemokine receptor 2)
